ELK4 (ETS transcription factor ELK4)
Homo sapiens, ChEA3 tissue library, cervix

Content: genes co-expressed with the factor in samples of this tissue

Co-expressed genes (300):
PTAR1, DENND11, MTX3, RBM26, MYSM1, NUFIP2, ZC3H11A, ZBTB33, RLIM, FUBP1, TCERG1, ATP5F1AP10, CAPRIN2, PURA, ZRANB2, ZNF749, ADAT2, SRSF11, RBAK, LRRC58, ZFP62, PRKAB2, VPS54, ASB14, ZGRF1,
LUC7L3, PLEKHA8, PKN2, PAXBP1, LPGAT1, NKTR, UBXN7, CCNYL2, ZBTB44, RP11-536L3.4, TLCD4-RWDD3, EFCAB7, KITLG, CACUL1, ARGLU1, TRMT13, KHDC4, PRKAA2, CTAGE15, FAM199X, PURB, XPO4, MSL2, DCAF4L2, RNF169,
TEX15, MAGI3, HNRNPDL, CCDC54, RP11-265B8.5, PNISR, YOD1, SAGE1, RP11-157L3.11, NCOA3, SKIC3, RANBP6, CRKL, CMTM4, PRKD3, PANK3, RP11-474D14.2, RP11-568G11.4, RP11-252I14.2, IGHVIII-44, USP45, VCPIP1, TMX2P1, BBX, AC006130.4,
RAVER2, RP11-409K15.1, RANBP3L, FEM1B, FHIP2A, RP11-562I5.1, SMAD5, ZDHHC23, TASOR, PFKFB2, MAT2A, CTA-246H3.11, ARPC4-TTLL3, SLC5A3, SRGAP2C, UHMK1, ZNF207, NR2C1, PDZD8, MED13, ZZZ3, NRBF2P5, DMXL1, ARHGEF12, ZXDB,
RP11-266L9.3, DDX17, HEMK2, CTAGE4, FBXO9, GFOD1, PPP4R3B, KLHL31, RP11-326C3.16, CCP110, RP11-767N6.2, ZNF700, DPP8, POLG2, NEU3, ZNF587, ROCK2, ZNF678, CDC7, RP11-390G14.1, ZNF852, PDE7A, RIMBP3C, ZBTB34, MTERF2,
ACAD11, ZNF12, SRSF1, RP11-175P13.3, PRPF39, CDCA7, PAIP1P1, AC026248.1, ARHGAP21, FBXO43, LPP, HNRNPU, LUC7L2, RBL2, WWC2, RP3-468K18.6, MBTD1, FRG1GP, KLHL11, ZBTB26, RP4-800G7.3, ZC3HAV1L, TEX56P, CPSF6, PLK2,
BIVM, KLHL9, FAM20B, RBM12B, AC024560.3, TRAF5, DDX42, ZNF37A, ZMYM2, RP11-562I5.2, MAGOH2P, UBN2, TTC17, RP11-192M23.1, ZNF680, RTKN2, ZNF451, OTUD3, RP11-777F6.3, PAICSP1, FBXO22, SLC16A6P1, DCUN1D4, ZKSCAN8, MFSD8,
AP000866.1, NTAN1P2, FAM185BP, DYRK2, RNF217, U2SURP, DNA2, CTC-360J11.4, CEP120, ZNF266, FOXJ3, RIMKLBP2, TARBP1, DGKH, FRG1FP, XRCC2, PTPDC1, NFE2L3P1, SENP6, PNN, STX19, FASTKD1, BRAF, HNRNPH1, ZNF121,
CEP97, ZFC3H1, CRYGS, MTAPP2, RP11-673D15.9, TBL1XR1, CRYBG3, TASOR2, ZNF621, MTR, REV1, UBA5, PHIP, NBPF8, TTC21B, MIX23P3, FAR1, DIO2, RAD54B, MSANTD2, HNRNPA1P16, PRP4K, VMA21, MKLN1, ATAD5,
LRP6, NHLRC2, SETD5, ABCD3, AC013470.8, ZNF248, GCNT1P1, ZNF589, TTC41P, UBE2G2, GGTA2P, RP3-408N23.4, AL590762.11, WAC, JRKL, CH17-258A22.4, MYBL1, ZNF831, ZMYM1, RP11-64D22.1, ANAPC4, MPHOSPH9, WDR35, PDE4D, ZNF594,
TRIM44, RBM33, PMS2, YTHDC2, BRWD1, POU2F1, PTPRM, VN1R83P, SLC68A2P, ZBTB24, ZBTB6, OR7E59P, FNBP4, DNM1L, DGKE, GOLGA6L9, AC013267.1, RP11-110I1.5, CELF1, MSANTD4, SEC22C, SHOX2, DYRK1A, CIP2A, ZFYVE9,
SLF1, OGA, RHEBP2, STRN, CFHR4, ZMAT3, MIX23P5, PDE6C, TTC13, NANP, ATL2, RP11-631M21.7, THOC1, MIB1, CEP290, IFT80, MTCO1P8, TIA1, EXOC8, FBXL4, ZNF767P, SLC25A36, SEC61A2, ZBTB5, ZNF326
